Relations of Homo sapiens PLD5 in curated interaction databases, through Pathway Commons

PLD5 interacts with ACP3 (BioGRID) [PMID 33961781]; ANKMY2 (BioGRID) [PMID 35007762]; ARL8B (BioGRID) [PMID 33961781]; ATG9B (BioGRID) [PMID 33961781]; BAG4 (BioGRID) [PMID 35007762]; BAG6 (BioGRID) [PMID 35007762]; CALHM4 (BioGRID) [PMID 33961781]; CALML3 (BioGRID) [PMID 33961781]; CALML5 (BioGRID) [PMID 33961781]; CRAT (BioGRID) [PMID 33961781]; CRYAB (BioGRID) [PMID 33961781]; CRYBG1 (BioGRID) [PMID 33961781]; CSNK1E (BioGRID) [PMID 33961781]; DNAJB4 (BioGRID) [PMID 35007762]; DNAJC7 (BioGRID) [PMID 35007762]; DSG4 (BioGRID) [PMID 33961781]; DUSP14 (BioGRID) [PMID 33961781]; ECHDC1 (BioGRID) [PMID 33961781]; EIF4A2 (BioGRID) [PMID 35007762]; ENGASE (BioGRID) [PMID 33961781]; GDPD3 (BioGRID) [PMID 33961781]; GNAI3 (BioGRID) [PMID 35007762]; H1-5 (BioGRID) [PMID 33961781]; H3-7 (BioGRID) [PMID 33961781]; HEPHL1 (BioGRID) [PMID 33961781].
PLD5 interacts with HERC4 (BioGRID) [PMID 35007762]; HSP90AB4P (BioGRID) [PMID 35007762]; HSPA1A (BioGRID) [PMID 35007762]; HSPA1B (BioGRID) [PMID 35007762]; HSPA2 (BioGRID) [PMID 35007762]; HSPA7 (BioGRID) [PMID 35007762]; LPCAT3 (BioGRID) [PMID 33961781]; LRRC15 (BioGRID) [PMID 33961781]; LYG2 (BioGRID) [PMID 33961781]; MACROH2A1 (BioGRID) [PMID 33961781]; NEU2 (BioGRID) [PMID 33961781]; PADI3 (BioGRID) [PMID 33961781]; PCCA (BioGRID) [PMID 35007762]; PCCB (BioGRID) [PMID 35007762]; PKP1 (BioGRID) [PMID 33961781]; PLCD1 (BioGRID) [PMID 33961781]; S100A3 (BioGRID) [PMID 33961781]; SELENBP1 (BioGRID) [PMID 33961781]; SERPINA3 (BioGRID) [PMID 33961781]; SERPINB13 (BioGRID) [PMID 33961781]; SPINK5 (BioGRID) [PMID 33961781]; ST13 (BioGRID) [PMID 35007762]; TGM1 (BioGRID) [PMID 33961781]; TGM3 (BioGRID) [PMID 33961781]; TRIM29 (BioGRID) [PMID 33961781].
PLD5 interacts with TSPAN7 (BioGRID) [PMID 33961781]; TTC1 (BioGRID) [PMID 35007762]; TUBB2B (BioGRID) [PMID 35007762]; UNC45A (BioGRID) [PMID 35007762]; VSIG8 (BioGRID) [PMID 33961781].